Set: farnesoid
Species: Homo sapiens
Database: Harmonizome dataset GeneRIF Biological Term Annotations
Set type: biological term
Association: gene-biological term associations from literature-supported statements describing functions of genes
Measurement: association by literature curation

Genes (27):
- KLF6 (KLF transcription factor 6)
- SLC10A2 (solute carrier family 10 member 2)
- HNF1A (HNF1 homeobox A)
- CDX2 (caudal type homeobox 2)
- CTH (cystathionine gamma-lyase)
- APOA5 (apolipoprotein A5)
- APOA1 (apolipoprotein A1)
- UGT2B4 (UDP glucuronosyltransferase family 2 member B4)
- MIR199A1 (microRNA 199a-1)
- GPS2 (G protein pathway suppressor 2)
- NR1H4 (nuclear receptor subfamily 1 group H member 4)
- NDRG2 (NDRG family member 2)
- SLCO1B3 (solute carrier organic anion transporter family member 1B3)
- DGKQ (diacylglycerol kinase theta)
- SP2 (Sp2 transcription factor)
- VDR (vitamin D receptor)
- SDC1 (syndecan 1)
- ABCB11 (ATP binding cassette subfamily B member 11)
- MLXIPL (MLX interacting protein like)
- ATP8B1 (ATPase phospholipid transporting 8B1)
- KNG1 (kininogen 1)
- SCARB1 (scavenger receptor class B member 1)
- PARP1 (poly(ADP-ribose) polymerase 1)
- CAMP (cathelicidin antimicrobial peptide)
- VIPR1 (vasoactive intestinal peptide receptor 1)
- YY1 (YY1 transcription factor)
- FGF19 (fibroblast growth factor 19)
